Organism: Homo sapiens
Source: GenCC gene-disease validity submissions

Genes (1):
- DNAJC6 (DnaJ heat shock protein family (Hsp40) member C6): moderate (autosomal recessive, Ambry Genetics); limited (autosomal recessive, Ambry Genetics); strong (autosomal recessive, Genomics England PanelApp); strong (autosomal recessive, Labcorp Genetics (formerly Invitae)) PMID:22563501 PMID:23211418; 1 more

Disease: juvenile onset Parkinson disease 19A
Identifier: MONDO:0014231
